Transcription factor: TSC22D1 (TSC22 domain family member 1)
Species: Homo sapiens
Database: ChEA3 tissue library, colon
Content: genes co-expressed with the factor in samples of this tissue

Co-expressed genes (300):
GJB2, CAB39, AC133551.1, BNIP3P2, TP53TG3F, SPTSSB, ACTL8, ARF6, DHX32, STT3B, ENDOD1, TP53TG3B, DNTTIP1, PMPCB, RYK, CTDSPL, ANXA7, BNIP3P6, EDAR, ENTREP2, BTBD6, IARS2, RPL7, DDR1, ADCK2,
LRRC75A, OR4C6, MBOAT2, HMGN4, LYRM1, NSMCE3, NIPSNAP2, SOX9, RPL15, LSM11, SCARB2, YAP1, SPTLC2, EEF1B2, ATAD1, AP000349.1, AP000349.2, MSLN, WFDC10A, RPS6, TMEM62, PPP1CB, NIBAN2, ALDH9A1, FAM199X,
DESI2, ARHGAP42, IRF2BP2, PDIK1L, GHITM, USP12, AXIN2, ESYT2, PYURF, TMEM248, ZNRF3, KLHL12, GLCE, TMEM181, APPL1, CNBP, TWF1, ARL4D, VDAC2, OPA1, YY1, SPIN1, RPL14, NOTUM, PPA1,
GTF2I, RPS14, RPS4X, PPP1R26, THAP12, STAG1, CUL4A, CSNK1A1, OXR1, SMAD7, TOMM70, RPS18, MPZL2, VDAC3, STOX1, NAXD, TCAF1, LGALS8, RPL12, PPP4R2, RPS3A, ZNF768, PDXK, ATP5F1A, UBE3C,
CASD1, VSNL1, MFHAS1, RIMKLA, DEK, FAM20B, PKP4, EIF4B, ZNF204P, STARD7, ATMIN, SOCS6, BCAR3, SGPL1, SUN1, RPS24, BAMBI, CLIP2, KLHDC10, BRD7, ZFAND1, ANKIB1, WFDC3, EIF3L, DPY19L1,
EEF1G, LRRC37A16P, TXNRD3, SRP9, DCTN4, EGFR, ZNF146, IL17RD, EML5, GNAT3, RPL31, TNS3, GDI2, RBM15B, NARS1, ZNF12, SLC30A1, SLC18B1, ABCB10, GTF2IP5, EIF5, KRT16, ZNF664, MTX2, PDS5A,
CPNE3, VARS2, KLK7, RP11-271K11.1, USP7, CDCP1, ICMT, AGGF1, SETD3, SEPTIN8, DDX50, CDYL, EEF2, KCNB2, MEMO1P1, RNF187, ANAPC16, PPP1CC, CR392000.1, BBS2, EGLN1, MAPK1, PTPRU, RPL26, MBTPS1,
POLR2M, CCDC187, RETREG2, H2BC5, CCZ1, UFL1, USP1, RTL6, TANC1, EIF3D, OSBP, HINT1, CMTM4, ZNF24, FBXO34, PSMC6, ATP1B3, MTCH1, IVD, UBR7, LRPPRC, CEP170B, SLC25A12, LRP8, RPL35A,
RP11-423H2.1, ZDHHC3, CRK, MRPS16, CLPX, PPP2R5C, KIF1C, GPR15, TMED10, IMPACT, ACTR10, IL20RA, MYO5B, HS2ST1, LDAF1, H1-2, ENPP4, SLC1A5, ATE1, TMEM14C, CUL1, BAG5, RPL39, VTI1B, FAM169A,
RDH14, XPOTP1, NUDCD3, ZMYND11, ADGRA3, SNW1, RP11-1378G18.1, TMEM87A, FAM110C, RP11-371A22.1, TYW1, IGBP1, RPL6, C9orf40, KLHL23, CD9, KLK5, CDCA7L, CALM2, CCNG1, MICU2, RCOR1, CD36, TRAF3, RPL7A,
HARS2, HECTD1, RPL24, DNAJA2, EIF3E, FZD7, ALKBH5, NFYB, KTN1, GID8, TSPEAR, FAR1, SLC5A3, EXOC5, HESX1, EIF2A, TYSND1, PTPN9, FASTKD1, ABHD17B, NPY4R, RRN3, IMPDH2, PGRMC1, ZFP62,
LRRC8D, RPL38P4, P2RX6P, TBC1D14, PLEKHB2, TTC3, PANK1, PRKAR2A, TOP2B, FYTTD1, DLG1, NET1, UNG, H2AZ2, RPS25, TMEM43, RAB10, LEMD1, UHMK1, H2BC12L, ERBB2, TASOR, SERPINB5, RPS23, RP11-565H13.3
